# Rectum (part 3 of 5)

Organism: Homo sapiens
Source: Enrichr library Jensen TISSUES
Set type: genes or proteins expressed in a tissue or cell type
Resource: http://tissues.jensenlab.org/

Genes, continued:
ILDR2, ILF2, ILF3, ILK, ILKAP, ILRUN, IMMP1L, IMMP2L, IMMT, IMP3, IMP4, IMPA1, IMPA2, IMPACT, IMPDH1, IMPDH2, INA, INAVA, INCA1, INCENP, INF2, ING1, ING2, ING4, ING5,
INHA, INHBA, INHBB, INIP, INKA1, INKA2, INMT, INO80B, INO80C, INO80D, INO80E, INPP1, INPP4A, INPP4B, INPP5A, INPP5B, INPP5D, INPP5F, INPP5K, INPPL1, INSC, INSIG2, INSL5, INSM2, INSR,
INSRR, INSYN2B, INTS1, INTS10, INTS11, INTS12, INTS13, INTS14, INTS15, INTS2, INTS3, INTS4, INTS6, INTS6L, INTS8, INTU, IP6K1, IP6K2, IP6K3, IPCEF1, IPMK, IPO11, IPO13, IPO4, IPO5,
IPO7, IPO8, IPO9, IPPK, IQCB1, IQCC, IQCE, IQCF5, IQCH, IQCJ, IQCK, IQGAP1, IQGAP2, IQGAP3, IQSEC1, IQSEC2, IQUB, IRAG1, IRAG2, IRAK1, IRAK1BP1, IRAK2, IRAK3, IRAK4, IREB2,
IRF1, IRF2, IRF2BP1, IRF2BP2, IRF2BPL, IRF3, IRF4, IRF7, IRF8, IRF9, IRGC, IRGQ, IRS1, IRS2, IRS4, IRX1, IRX2, IRX3, IRX6, ISCA2, ISCU, ISG15, ISG20, ISG20L2, ISLR,
ISM1, ISM2, ISOC1, ISOC2, IST1, ISX, ISY1, ISYNA1, ITCH, ITFG1, ITFG2, ITGA1, ITGA11, ITGA2, ITGA3, ITGA4, ITGA5, ITGA6, ITGA7, ITGA9, ITGAD, ITGAE, ITGAL, ITGAM, ITGAV,
ITGAX, ITGB1, ITGB2, ITGB3BP, ITGB4, ITGB5, ITGB6, ITGB7, ITGB8, ITGBL1, ITIH1, ITIH2, ITIH3, ITIH5, ITIH6, ITK, ITLN1, ITLN2, ITM2A, ITM2B, ITM2C, ITPA, ITPK1, ITPKB, ITPKC,
ITPR1, ITPR2, ITPR3, ITPRID1, ITPRID2, ITPRIP, ITPRIPL1, ITPRIPL2, ITSN1, ITSN2, IVD, IVNS1ABP, IWS1, IYD, IZUMO2, IZUMO3, IZUMO4, JADE1, JADE3, JAG1, JAG2, JAGN1, JAK1, JAK2, JAKMIP1,
JAKMIP2, JAKMIP3, JAM2, JAM3, JAML, JARID2, JAZF1, JCAD, JCHAIN, JDP2, JHY, JKAMP, JMJD1C, JMJD4, JMJD6, JMY, JOSD1, JPH1, JPH2, JPH3, JPT1, JPT2, JRKL, JSRP1, JTB,
JUN, JUNB, JUND, JUP, KAAG1, KALRN, KANK1, KANK2, KANK3, KANK4, KANSL1, KANSL1L, KANSL2, KANSL3, KARS1, KASH5, KAT14, KAT2A, KAT2B, KAT5, KAT6A, KAT6B, KAT7, KAT8, KATNA1,
KATNAL1, KATNAL2, KATNB1, KATNBL1, KATNIP, KAZALD1, KAZN, KBTBD11, KBTBD12, KBTBD2, KBTBD4, KBTBD6, KBTBD7, KBTBD8, KCMF1, KCNA1, KCNA10, KCNA2, KCNA4, KCNA5, KCNA6, KCNAB1, KCNAB2, KCNB1, KCNB2,
KCNC1, KCNC2, KCNC3, KCNC4, KCND2, KCND3, KCNE2, KCNE3, KCNE4, KCNE5, KCNF1, KCNG1, KCNG2, KCNG3, KCNH2, KCNH3, KCNH4, KCNH5, KCNH6, KCNH7, KCNH8, KCNIP1, KCNIP4, KCNJ1, KCNJ10,
KCNJ11, KCNJ12, KCNJ13, KCNJ15, KCNJ16, KCNJ2, KCNJ3, KCNJ4, KCNJ5, KCNJ5-AS1, KCNJ6, KCNJ8, KCNK1, KCNK10, KCNK15, KCNK16, KCNK17, KCNK2, KCNK6, KCNK9, KCNMA1, KCNMB1, KCNMB2, KCNMB3, KCNN2,
KCNN3, KCNN4, KCNQ1, KCNQ3, KCNRG, KCNS2, KCNT2, KCNV2, KCTD10, KCTD11, KCTD12, KCTD13, KCTD14, KCTD16, KCTD17, KCTD18, KCTD19, KCTD20, KCTD3, KCTD4, KCTD6, KCTD7, KCTD8, KCTD9, KDELR1,
KDELR2, KDELR3, KDF1, KDM1A, KDM1B, KDM2A, KDM3B, KDM4A, KDM4B, KDM4D, KDM4E, KDM5A, KDM5B, KDM5D, KDM6A, KDM6B, KDM7A, KDM8, KDR, KDSR, KEAP1, KEL, KERA, KGD4, KHDC1,
KHDC3L, KHDC4, KHDRBS1, KHDRBS2, KHDRBS3, KHK, KHNYN, KHSRP, KIAA0087, KIAA0232, KIAA0319, KIAA0319L, KIAA0513, KIAA0586, KIAA0753, KIAA0825, KIAA0930, KIAA1143, KIAA1191, KIAA1217, KIAA1328, KIAA1549, KIAA1549L, KIAA1586, KIAA1614,
KIAA1671, KIAA1755, KIAA1958, KIAA2013, KICS2, KIDINS220, KIF11, KIF12, KIF13A, KIF13B, KIF14, KIF15, KIF16B, KIF17, KIF18A, KIF18B, KIF19, KIF1A, KIF1B, KIF1C, KIF20A, KIF20B, KIF21A, KIF21B, KIF22,
KIF23, KIF24, KIF25, KIF26A, KIF26B, KIF2A, KIF2B, KIF2C, KIF3A, KIF3B, KIF4A, KIF4B, KIF5A, KIF5B, KIF5C, KIF6, KIF7, KIF9, KIFAP3, KIFBP, KIFC1, KIFC2, KIFC3, KIR3DX1, KIRREL3,
KIT, KITLG, KLB, KLC1, KLC2, KLC3, KLC4, KLF1, KLF14, KLF15, KLF16, KLF17, KLF2, KLF3, KLF4, KLF5, KLF6, KLF7, KLF8, KLF9, KLHDC1, KLHDC10, KLHDC2, KLHDC3, KLHDC4,
KLHDC7B, KLHDC8A, KLHDC8B, KLHDC9, KLHL1, KLHL11, KLHL13, KLHL14, KLHL15, KLHL17, KLHL18, KLHL20, KLHL21, KLHL22, KLHL24, KLHL25, KLHL26, KLHL29, KLHL3, KLHL31, KLHL33, KLHL34, KLHL35, KLHL36, KLHL38,
KLHL4, KLHL40, KLHL41, KLHL42, KLHL5, KLHL6, KLHL7, KLHL8, KLHL9, KLK1, KLK10, KLK12, KLK13, KLK14, KLK15, KLK5, KLKB1, KLRB1, KLRG1, KLRG2, KM-PA-2, KMT2A, KMT2C, KMT2D, KMT5B,
KMT5C, KNG1, KNL1, KNOP1, KNSTRN, KNTC1, KPLCE, KPNA1, KPNA2, KPNA3, KPNA4, KPNA5, KPNA6, KPNA7, KPNB1, KPRP, KPTN, KRABD1, KRABD2, KRABD3, KRABD5, KRAS, KRCC1, KRI1, KRIT1,
KRR1, KRT1, KRT10, KRT12, KRT13, KRT14, KRT15, KRT16, KRT17, KRT18, KRT19, KRT2, KRT20, KRT222, KRT23, KRT24, KRT25, KRT26, KRT27, KRT28, KRT3, KRT31, KRT32, KRT33A, KRT33B,
KRT34, KRT35, KRT36, KRT37, KRT38, KRT39, KRT4, KRT40, KRT5, KRT6A, KRT6B, KRT6C, KRT7, KRT71, KRT72, KRT73, KRT74, KRT75, KRT76, KRT77, KRT78, KRT79, KRT8, KRT80, KRT81,
KRT83, KRT84, KRT85, KRT86, KRT9, KRTAP15-1, KRTAP2-1, KRTAP2-2, KRTAP2-3, KRTAP21-3, KRTAP22-2, KRTAP23-1, KRTAP24-1, KRTAP27-1, KRTAP8-1, KRTAP9-2, KRTAP9-3, KRTAP9-4, KRTAP9-6, KRTAP9-7, KRTAP9-8, KRTCAP2, KRTCAP3, KSR1, KSR2,
KTI12, KTN1, KXD1, KY, KYAT1, KYAT3, KYNU, L1CAM, L1TD1, L2HGDH, L3HYPDH, L3MBTL3, LACC1, LACTB, LACTB2, LAD1, LAGE3, LAMA1, LAMA2, LAMA3, LAMA4, LAMA5, LAMB1, LAMB2, LAMB3,
LAMB4, LAMC1, LAMC2, LAMC3, LAMP1, LAMP2, LAMP5, LAMTOR1, LAMTOR2, LAMTOR3, LAMTOR4, LAMTOR5, LANCL1, LANCL2, LAP3, LAPTM4A, LAPTM4B, LAPTM5, LARGE1, LARP1, LARP1B, LARP4, LARP4B, LARP6, LARP7,
LARS1, LARS2, LAS1L, LASP1, LAT, LATS1, LATS2, LAX1, LAYN, LBH, LBP, LBR, LBX1, LCA5, LCA5L, LCE6A, LCK, LCLAT1, LCMT1, LCMT2, LCN1, LCN12, LCN15, LCN2, LCN8,
LCNL1, LCOR, LCORL, LCP1, LCP2, LCT, LDAF1, LDAH, LDB1, LDB2, LDB3, LDHA, LDHAL6A, LDHAL6B, LDHB, LDHC, LDHD, LDLR, LDLRAD1, LDLRAD2, LDLRAD3, LDLRAD4, LDLRAP1, LDOC1, LEF1,
LEFTY1, LEFTY2, LELP1, LEMD1, LEMD2, LEMD3, LENEP, LENG1, LENG8, LENG9, LEO1, LEP, LETM1, LETM2, LEUTX, LFNG, LGALS1, LGALS12, LGALS2, LGALS3, LGALS3BP, LGALS4, LGALS7, LGALS8, LGALS9,
LGALS9B, LGALS9C, LGALSL, LGI1, LGI2, LGI3, LGI4, LGMN, LGR4, LGR5, LGR6, LGSN, LHB, LHCGR, LHFPL2, LHFPL5, LHFPL7, LHPP, LHX1, LHX5, LHX6, LHX9, LIAS, LIAT1, LIF,
LIFR, LIG1, LIG3, LIG4, LILRA4, LILRB2, LILRB5, LIMA1, LIMCH1, LIMD1, LIMD2, LIME1, LIMK1, LIMK2, LIMS1, LIMS2, LIN28A, LIN54, LIN7A, LIN7B, LIN7C, LIN9, LINC01545, LINC01548, LINC01549,
LINC01555, LINC01556, LINC01558, LINC01561, LINC01565, LINC01588, LINC01599, LINC01600, LINC01620, LINC02089, LINC02691, LINC02693, LINC02694, LINC02868, LINC02871, LINC02872, LINC02875, LINC02897, LINC02898, LINC02902, LINC02907, LINC02908, LINC02914, LINC03042, LINC03122,
LINGO2, LINGO4, LINS1, LIPA, LIPC, LIPE, LIPH, LIPI, LIPJ, LIPT1, LIPT2, LITAF, LIX1, LIX1L, LKAAEAR1, LL0XNC01-19D8, LLGL1, LLGL2, LMAN1, LMAN1L, LMAN2, LMAN2L, LMBR1, LMBR1L, LMBRD1,
LMBRD2, LMCD1, LMF2, LMLN, LMNA, LMNB1, LMNB2, LMNTD1, LMNTD2, LMO2, LMO4, LMO7, LMO7DN, LMOD1, LMOD2, LMOD3, LMTK1, LMTK2, LMX1A, LNPEP, LNPK, LNX2, LOC100128264, LOC100128374, LOC100131514,
LOC100132247, LOC100288332, LOC100288336, LOC100288966, LOC100506127, LOC100652824, LOC100653515, LOC100996378, LOC100996643, LOC101059935, LOC101060360, LOC101060440, LOC124907423, LOC151174, LOC152586, LOC285095, LOC388813, LOC389603, LOC400891, LOC645359, LOC728741, LOC728763, LOC729974, LOC81691, LOH12CR2,
LONP1, LONP2, LONRF1, LOXHD1, LOXL1, LOXL2, LOXL3, LOXL4, LPA, LPAR1, LPAR2, LPAR3, LPAR4, LPAR5, LPAR6, LPCAT1, LPCAT2, LPCAT3, LPCAT4, LPGAT1, LPIN1, LPIN2, LPIN3, LPO, LPP,
LPXN, LRAT, LRATD1, LRATD2, LRBA, LRCH1, LRCH2, LRCH3, LRCH4, LRFN1, LRFN2, LRFN3, LRFN5, LRG1, LRGUK, LRIG2, LRIG3, LRIT1, LRIT2, LRIT3, LRMDA, LRP1, LRP12, LRP2, LRP4,
LRP5, LRP5L, LRP6, LRP8, LRPAP1, LRPPRC, LRRC1, LRRC10, LRRC14, LRRC14B, LRRC15, LRRC17, LRRC18, LRRC19, LRRC2, LRRC20, LRRC25, LRRC26, LRRC27, LRRC28, LRRC3, LRRC31, LRRC32, LRRC34, LRRC36,
LRRC37A, LRRC37A2, LRRC37A3, LRRC37B, LRRC38, LRRC39, LRRC3B, LRRC4, LRRC40, LRRC41, LRRC42, LRRC43, LRRC45, LRRC46, LRRC47, LRRC49, LRRC4B, LRRC4C, LRRC52, LRRC53, LRRC55, LRRC56, LRRC57, LRRC58, LRRC59,
LRRC61, LRRC63, LRRC66, LRRC69, LRRC7, LRRC70, LRRC71, LRRC72, LRRC73, LRRC74A, LRRC75A, LRRC75B, LRRC8A, LRRC8B, LRRC8C, LRRC8D, LRRC9, LRRCC1, LRRD1, LRRFIP1, LRRFIP2, LRRIQ1, LRRIQ3, LRRK1, LRRK2,
LRRN1, LRRN2, LRRN3, LRRN4, LRRN4CL, LRRTM1, LRRTM2, LRRTM3, LRSAM1, LRTM1, LRTM2, LRTM3, LRWD1, LSAMP, LSG1, LSM1, LSM10, LSM11, LSM12, LSM14B, LSM2, LSM3, LSM4, LSM5, LSM6,
LSM7, LSMEM1, LSMEM2, LSP1, LSR, LSS, LST1, LTA4H, LTB4R2, LTBP1, LTBP4, LTC4S, LTF, LTK, LTN1, LTV1, LUC7L, LUC7L2, LUC7L3, LUM, LURAP1, LURAP1L, LUZP1, LUZP2, LXN,
LY6E, LY6G5B, LY6S-AS1, LY75-CD302, LY9, LYAR, LYG1, LYG2, LYLDT1, LYNX1, LYPD1, LYPD2, LYPD3, LYPD5, LYPD6B, LYPLA1, LYPLA2, LYPLAL1, LYRM4, LYRM7, LYRM9, LYSMD2, LYSMD3, LYSMD4, LYVE1,
LYZ, LYZL4, LYZL6, LZIC, LZTFL1, LZTS1, LZTS2, LZTS3, M1AP, M6PR, MAB21L2, MAB21L3, MAB21L4, MACC1, MACF1, MACIR, MACO1, MACROD1, MACROD2, MACROH2A1, MACROH2A2, MAD1L1, MAD2L1, MAD2L2, MADD,
MAEA, MAEL, MAF, MAF1, MAFF, MAFG, MAFK, MAG, MAGEA10, MAGEA11, MAGEA4, MAGEA8, MAGEB1, MAGEB16, MAGEB17, MAGEB18, MAGEB4, MAGEB6, MAGEC1, MAGEC3, MAGED2, MAGEE1, MAGEE2, MAGEF1, MAGEH1,
MAGI1, MAGI3, MAGIX, MAGOH, MAGOHB, MAGT1, MAIP1, MAK, MAK16, MALRD1, MALSU1, MALT1, MAMDC2, MAMDC4, MAML1, MAML2, MAML3, MAMLD1, MAMSTR, MAN1A1, MAN1A2, MAN1B1, MAN1C1, MAN2A1, MAN2A2,
MAN2B1, MAN2B2, MAN2C1, MANBA, MANEA, MANF, MANSC1, MAOA, MAOB, MAP10, MAP1A, MAP1B, MAP1LC3A, MAP1LC3B, MAP1LC3B2, MAP1S, MAP2K1, MAP2K2, MAP2K3, MAP2K4, MAP2K5, MAP2K6, MAP2K7, MAP3K1, MAP3K10,
MAP3K11, MAP3K12, MAP3K13, MAP3K15, MAP3K19, MAP3K2, MAP3K20, MAP3K21, MAP3K3, MAP3K4, MAP3K5, MAP3K6, MAP3K7, MAP3K7CL, MAP3K8, MAP3K9, MAP4, MAP4K2, MAP4K3, MAP4K4, MAP4K5, MAP6, MAP6D1, MAP7, MAP7D1,
MAP7D2, MAP7D3, MAP9, MAPDA, MAPK1, MAPK10, MAPK11, MAPK12, MAPK13, MAPK14, MAPK15, MAPK1IP1L, MAPK3, MAPK4, MAPK6, MAPK7, MAPK8, MAPK8IP1, MAPK8IP3, MAPK9, MAPKAP1, MAPKAPK2, MAPKAPK3, MAPKAPK5, MAPKBP1,
MAPRE1, MAPRE2, MAPRE3, MAPT, MARCHF10, MARCHF2, MARCHF3, MARCHF4, MARCHF5, MARCHF6, MARCHF7, MARCHF8, MARCKS, MARCKSL1, MARCO, MARF1, MARK1, MARK2, MARK3, MARK4, MARS1, MARVELD2, MARVELD3, MAS1, MASP1,
MASP2, MAST1, MAST2, MAST3, MASTL, MAT1A, MAT2A, MAT2B, MATCAP1, MATCAP2, MATK, MATN2, MATR3, MAU2, MAVS, MAX, MAZ, MB, MB21D2, MBD1, MBD2, MBD3, MBD3L1, MBD3L2, MBD3L3,
MBD3L4, MBD3L5, MBD4, MBD5, MBD6, MBIP, MBL2, MBLAC2, MBNL1, MBNL2, MBNL3, MBOAT1, MBOAT2, MBOAT7, MBP, MBTD1, MBTPS2, MC4R, MC5R, MCAM, MCAT, MCC, MCCC1, MCCC2, MCEE,
MCF2, MCF2L, MCF2L2, MCFD2, MCHR1, MCIDAS, MCL1, MCM2, MCM3, MCM3AP, MCM4, MCM5, MCM6, MCM7, MCM8, MCM9, MCMBP, MCMDC2, MCOLN1, MCOLN2, MCOLN3, MCPH1, MCRIP1, MCRIP2, MCRS1,
MCTP2, MCTS1, MCU, MCUB, MCUR1, MDFIC, MDGA1, MDH1, MDH1B, MDH2, MDK, MDM2, MDM4, MDN1, MDP1, ME1, ME2, ME3, MEA1, MEAF6, MEAK7, MECP2, MECR, MED1, MED10,
MED11, MED12, MED12L, MED14, MED15, MED16, MED18, MED19, MED20, MED21, MED24, MED26, MED27, MED28, MED31, MED4, MED6, MED8, MEF2A, MEF2B, MEF2C, MEF2D, MEGF10, MEGF11, MEGF6,
MEGF8, MEGF9, MEI1, MEIOB, MEIOC, MEIS1, MEIS2, MEIS3, MELK, MELTF, MEN1, MEOX1, MEP1A, MEPCE, MEPE, MESD, MET, METAP1, METAP1D, METAP2, METRN, METRNL, METTL1, METTL13, METTL14,
METTL15, METTL16, METTL17, METTL18, METTL21A, METTL21C, METTL22, METTL24, METTL25, METTL25B, METTL26, METTL27, METTL3, METTL4, METTL5, METTL6, METTL8, METTL9, MEX3C, MEX3D, MFAP1, MFAP2, MFAP3, MFAP3L, MFAP4,
MFAP5, MFF, MFGE8, MFHAS1, MFN1, MFN2, MFNG, MFRP, MFSD1, MFSD11, MFSD12, MFSD2A, MFSD2B, MFSD6, MFSD6L, MFSD8, MGA, MGAT1, MGAT2, MGAT3, MGAT4A, MGAT4C, MGAT5, MGAT5B, MGLL,
MGME1, MGMT, MGP, MGRN1, MGST1, MGST2, MGST3, MIA2, MIA3, MIB1, MIB2, MICAL1, MICAL2, MICAL3, MICALL1, MICALL2, MICOS10, MICOS13, MICU1, MICU2, MICU3, MID1, MID1IP1, MID2, MIDEAS,
MIDN, MIEF1, MIEF2, MIEN1, MIER1, MIER2, MIF, MIF4GD, MIGA1, MIGA2, MIMS1, MIMS2, MINAR1, MINAR2, MINDY1, MINDY2, MINDY3, MINK1, MINPP1, MIOS, MIPEP, MIPOL1, MIR1-1HG, MIR1915HG, MIR9-1HG,
MIS12, MIS18A, MIS18BP1, MISO1, MISP, MITD1, MIX23, MKI67, MKKS, MKLN1, MKNK2, MKRN1, MKRN2, MKRN3, MKS1, MKX, MLC1, MLEC, MLF1, MLF2, MLH1, MLH3, MLIP, MLLT1, MLLT10,
MLLT11, MLLT3, MLLT6, MLPH, MLST8, MLX, MLXIP, MLYCD, MMAA, MMAB, MMACHC, MMADHC, MME, MMEL1, MMGT1, MMP10, MMP14, MMP15, MMP16, MMP19, MMP2, MMP23B, MMP24, MMP25, MMP26,
MMP3, MMP8, MMP9, MMRN1, MMRN2, MMS19, MMUT, MN1, MNAT1, MND1, MNDA, MNMIP1, MNS1, MOB1A, MOB1B, MOB2, MOB3A, MOB3B, MOB3C, MOB4, MOCOS, MOCS1, MOCS2, MOCS3, MOGAT1,
MOGAT2, MOGAT3, MOGS, MOK, MON1B, MON2, MORC1, MORC2, MORC3, MORC4, MORF4L1, MORF4L2, MORN1, MORN3, MORN4, MORN5, MOS, MOSPD1, MOSPD2, MOSPD3, MOV10, MOXD1, MPC1, MPC2, MPDU1,
MPDZ, MPEG1, MPG, MPHOSPH10, MPHOSPH6, MPHOSPH8, MPHOSPH9, MPI, MPL, MPLKIP, MPND, MPO, MPP1, MPP2, MPP3, MPP7, MPPE1, MPPED2, MPRIP, MPST, MPV17L, MPZ, MPZL1, MPZL2, MPZL3,
MRAP, MRAP2, MRAS, MRC1, MRC2, MRE11, MRGBP, MRGPRD, MRGPRF, MRGPRX2, MRI1, MRM1, MRM2, MRM3, MRNIP, MROH1, MROH2A, MROH2B, MROH8, MROH9, MRPL1, MRPL10, MRPL11, MRPL13, MRPL14,
MRPL15, MRPL16, MRPL17, MRPL18, MRPL19, MRPL2, MRPL20, MRPL21, MRPL22, MRPL23, MRPL24, MRPL27, MRPL28, MRPL3, MRPL32, MRPL33, MRPL34, MRPL35, MRPL36, MRPL37, MRPL38, MRPL39, MRPL4, MRPL40, MRPL41,
MRPL42, MRPL43, MRPL44, MRPL45, MRPL47, MRPL48, MRPL49, MRPL50, MRPL51, MRPL52, MRPL53, MRPL54, MRPL55, MRPL57, MRPL58, MRPL9, MRPS10, MRPS11, MRPS12, MRPS14, MRPS15, MRPS16, MRPS17, MRPS18A, MRPS18B,
MRPS18C, MRPS2, MRPS21, MRPS22, MRPS23, MRPS24, MRPS25, MRPS26, MRPS27, MRPS28, MRPS30, MRPS31, MRPS34, MRPS35, MRPS5, MRPS6, MRPS7, MRPS9, MRRF, MRS2, MRTFA, MRTFB, MRTO4, MS4A12, MS4A13,
MS4A18, MS4A3, MS4A4E, MS4A5, MS4A6A, MS4A7, MS4A8, MSANTD1, MSANTD2, MSANTD4, MSH2, MSH4, MSH5, MSH6, MSI1, MSI2, MSL1, MSL2, MSL3, MSLN, MSMO1, MSMP, MSN, MSR1, MSRA,
MSRB1, MSRB2, MSRB3, MST1, MST1R, MSTN, MSTO1, MSX1, MSX2, MT-ATP6, MT-ATP8, MT-CO1, MT-CO2, MT-CO3, MT-CYB, MT-ND1, MT-ND2, MT-ND3, MT-ND4, MT-ND5, MT-ND6, MT1A, MT1E, MT1G, MT1H,
MT1M, MT1X, MT2A, MT3, MTA1, MTA2, MTA3, MTAP, MTARC1, MTARC2, MTBP, MTCH1, MTCH2, MTCL1, MTCL2, MTCL3, MTDH, MTERF1, MTERF2, MTERF3, MTF1, MTFMT, MTFR1L, MTFR2, MTG1,
MTG2, MTHFD1, MTHFD1L, MTHFD2, MTHFS, MTHFSD, MTIF2, MTIF3, MTM1, MTMR1, MTMR10, MTMR11, MTMR12, MTMR14, MTMR3, MTMR4, MTMR6, MTMR8, MTMR9, MTNAP1, MTO1, MTOR, MTPAP, MTPN, MTR,
MTRES1, MTREX, MTRF1, MTRF1L, MTRR, MTSS2, MTURN, MTUS2, MTX1, MTX2, MTX3, MUC1, MUC12, MUC13, MUC19, MUC2, MUC4, MUC5B, MUCL1, MUCL3, MUL1, MUM1, MUS81, MUSTN1, MUTYH,
MVB12A, MVB12B, MVD, MVK, MVP, MX1, MX2, MXD1, MXI1, MXRA7, MXRA8, MYADM, MYADML2, MYB, MYBBP1A, MYBL1, MYBL2, MYBPC2, MYC, MYCBP, MYCBP2, MYCBPAP, MYD88, MYDGF, MYEF2,
MYEOV, MYF5, MYG1, MYH1, MYH10, MYH11, MYH13, MYH14, MYH15, MYH2, MYH3, MYH6, MYH7, MYH7B, MYH8, MYH9, MYL10, MYL11, MYL12A, MYL12B, MYL2, MYL3, MYL5, MYL6, MYL6B,
MYL7, MYL9, MYLK, MYLK2, MYLK3, MYLK4, MYMK, MYNN, MYO10, MYO15A, MYO16, MYO18A, MYO18B, MYO19, MYO1A, MYO1B, MYO1C, MYO1D, MYO1E, MYO1F, MYO1G, MYO1H, MYO3A, MYO3B, MYO5A,
MYO5B, MYO5C, MYO6, MYO7A, MYO7B, MYO9A, MYO9B, MYOCD, MYOD1, MYOF, MYOG, MYOM1, MYOM2, MYOM3, MYORG, MYOT, MYPN, MYRF, MYRIP, MYSM1, MYT1, MYT1L, MZB1, MZF1, MZT2A,
MZT2B, N4BP1, N4BP2, N4BP2L1, N4BP2L2, N4BP3, NAA10, NAA11, NAA15, NAA16, NAA20, NAA25, NAA30, NAA35, NAA38, NAA40, NAA50, NAA60, NAA80, NAAA, NAALAD2, NAALADL1, NAALADL2, NAB2, NABP2,
NACA, NACC1, NACC2, NADK, NADK2, NADSYN1, NAE1, NAF1, NAGA, NAGK, NAGLU, NAGPA, NAIP, NALCN, NALF1, NAMPT, NAMPTP1, NANOGNB, NANOS1, NANOS2, NANOS3, NANP, NANS, NAP1L1, NAP1L2,
NAP1L3, NAP1L4, NAP1L5, NAP1L6P, NAPA, NAPB, NAPEPLD, NAPG, NAPRT, NAPSA, NARS1, NARS2, NASP, NAT1, NAT10, NAT16, NAT2, NAT8, NAV1, NAV2, NAV3, NAXD, NAXE, NBAS, NBEA,
NBEAL1, NBEAL2, NBL1, NBN, NBPF11, NBPF12, NBPF14, NBPF15, NBPF20, NBPF3, NBPF4, NBPF6, NBR1, NCALD, NCAM1, NCAM2, NCAN, NCAPD2, NCAPD3, NCAPG, NCAPG2, NCAPH, NCBP1, NCBP2, NCBP3,
NCCRP1, NCEH1, NCF1, NCF2, NCF4, NCK1, NCK2, NCKAP1, NCKAP1L, NCKAP5, NCKAP5L, NCKIPSD, NCLN, NCOA1, NCOA3, NCOA4, NCOA5, NCOA6, NCOA7, NCOR1, NCOR2, NCR3LG1, NCS1, NCSTN, NDC80,
NDE1, NDEL1, NDFIP1, NDFIP2, NDNF, NDOR1, NDP, NDRG1, NDRG2, NDRG3, NDRG4, NDST1, NDST2, NDST3, NDST4, NDUFA1, NDUFA10, NDUFA11, NDUFA12, NDUFA13, NDUFA2, NDUFA3, NDUFA5, NDUFA6, NDUFA7,
NDUFA8, NDUFA9, NDUFAB1, NDUFAF1, NDUFAF2, NDUFAF3, NDUFAF4, NDUFAF5, NDUFAF6, NDUFAF7, NDUFB1, NDUFB10, NDUFB11, NDUFB2, NDUFB3, NDUFB4, NDUFB5, NDUFB6, NDUFB7, NDUFB8, NDUFB9, NDUFC2, NDUFS1, NDUFS2, NDUFS3,
NDUFS4, NDUFS5, NDUFS6, NDUFS7, NDUFS8, NDUFV1, NDUFV2, NDUFV3, NEB, NEBL, NECAB1, NECAP1, NECAP2, NECTIN1, NECTIN2, NECTIN3, NECTIN4, NEDD1, NEDD4, NEDD4L, NEDD8, NEDD9, NEFH, NEFM, NEGR1,
NEIL1, NEK1, NEK10, NEK11, NEK2, NEK3, NEK4, NEK5, NEK6, NEK7, NEK8, NEK9, NELFA, NELFB, NELFCD, NELFE, NELL1, NELL2, NEMF, NEMP1, NENF, NEO1, NES, NET1, NETO2,
NEU1, NEU2, NEU3, NEU4, NEURL1B, NEURL2, NEURL4, NEUROD4, NEUROG2, NEUROG3, NEXN, NF1, NF2, NFAM1, NFASC, NFATC2, NFATC3, NFATC4, NFE2, NFE2L1, NFE2L2, NFIA, NFIB, NFIC, NFIX,
NFKB1, NFKB2, NFKBIA, NFKBIB, NFKBID, NFKBIE, NFKBIL1, NFRKB, NFS1, NFU1, NFXL1, NFYA, NFYB, NGB, NGEF, NGFR, NGLY1, NGRN, NHEJ1, NHERF1, NHERF2, NHERF4, NHLH1, NHLRC2, NHLRC3,
NHP2, NHS, NHSL1, NHSL2, NHSL3, NIBAN1, NIBAN2, NIBAN3, NICOL1, NID1, NID2, NIF3L1, NIFK, NIN, NINJ1, NINL, NIP7, NIPAL1, NIPAL3, NIPAL4, NIPBL, NIPSNAP1, NIPSNAP2, NIPSNAP3A, NIPSNAP3B,
NISCH, NIT1, NIT2, NKAIN1, NKAIN2, NKAIN4, NKAP, NKAPD1, NKD1, NKD2, NKIRAS2, NKPD1, NKTR, NKX1-1, NKX2-2, NKX2-3, NKX2-8, NKX3-1, NKX3-2, NKX6-3, NLE1, NLGN3, NLK, NLN, NLRC4,
NLRP1, NLRP10, NLRP12, NLRP13, NLRP14, NLRP2, NLRP3, NLRP4, NLRP5, NLRP6, NLRP7, NLRP8, NLRP9, NLRX1, NMB, NMD3, NME1, NME1-NME2, NME3, NME4, NME6, NME7, NME8, NME9, NMI,
NMNAT1, NMNAT2, NMNAT3, NMRAL1, NMRK1, NMS, NMT1, NMT2, NMU, NMUR1, NMUR2, NNMT, NNT, NOA1, NOAZFP, NOB1, NOBOX, NOC3L, NOCT, NOD2, NODAL, NOG, NOL10, NOL11, NOL3,
NOL4, NOL4L, NOL6, NOL7, NOL8, NOLC1, NOM1, NOMO1, NOMO2, NOMO3, NONO, NOP10, NOP14, NOP16, NOP2, NOP53, NOP56, NOP58, NOPCHAP1, NOS1, NOS2, NOS3, NOSIP, NOSTRIN, NOTCH1,
NOTCH2, NOTCH2NLA, NOTCH3, NOTUM, NOVA1, NOX1, NOX4, NOXA1, NPAP1, NPAS2, NPAS3, NPB, NPC1, NPC2, NPDC1, NPEPL1, NPEPPS, NPFFR1, NPFFR2, NPHP1, NPHS1, NPIPA1, NPIPA3, NPIPB7, NPL,
NPLOC4, NPM1, NPM2, NPM3, NPNT, NPPC, NPR1, NPR3, NPRL2, NPRL3, NPS, NPSR1, NPTN, NPTX2, NPTXR, NPVF, NPY, NPY1R, NPY2R, NPY4R, NPY5R, NQO1, NQO2, NR1D1, NR1D2,
NR1H2, NR1H3, NR1H4, NR1I3, NR2C2, NR2C2AP, NR2F1, NR3C1, NR3C2, NR4A2, NR4A3, NR5A2, NRAP, NRARP, NRAS, NRBF2, NRBP1, NRBP2, NRCAM, NRDC, NRDE2, NREP, NRF1, NRG2, NRG4,
NRGN, NRIP1, NRIP2, NRIP3, NRK, NRM, NRN1L, NRP1, NRP2, NRSN1, NRSN2, NRXN3, NSA2, NSD2, NSD3, NSDHL, NSF, NSFL1C, NSG1, NSL1, NSMAF, NSMCE1, NSMCE4A, NSMF, NSRP1,
NSUN2, NSUN3, NSUN4, NSUN5, NSUN6, NSUN7, NT5C, NT5C1A, NT5C1B, NT5C2, NT5C3A, NT5C3B, NT5DC1, NT5DC2, NT5DC3, NT5DC4, NT5E, NT5M, NTAN1, NTAQ1, NTF3, NTHL1, NTMT1, NTMT2, NTN1,
NTN4, NTPCR, NTRK1, NTRK2, NTRK3, NTSR2, NUAK1, NUAK2, NUB1, NUBP1, NUBP2, NUBPL, NUCB1, NUCB2, NUCKS1, NUCLEOLIN, NUDC, NUDCD1, NUDCD2, NUDCD3, NUDT1, NUDT10, NUDT11, NUDT12, NUDT13,
NUDT14, NUDT15, NUDT16, NUDT16L1, NUDT17, NUDT18, NUDT19, NUDT2, NUDT21, NUDT22, NUDT4, NUDT5, NUDT6, NUDT7, NUDT8, NUDT9, NUFIP1, NUFIP2, NUMA1, NUMB, NUMBL, NUP107, NUP133, NUP153, NUP155,
NUP160, NUP188, NUP205, NUP210, NUP214, NUP35, NUP37, NUP42, NUP43, NUP50, NUP54, NUP58, NUP62, NUP62CL, NUP85, NUP88, NUP93, NUP98, NUSAP1, NUTF2, NUTM2A, NUTM2B, NUTM2D, NUTM2E, NVL,
NWD1, NXF1, NXF3, NXF5, NXN, NXNL1, NXNL2, NXPE1, NXPE2, NXPE3, NXPE4, NXPH1, NXT1, NXT2, NYAP1, NYAP2, NYNRIN, OAF, OARD1, OAS1, OAS2, OAS3, OASL, OAT, OAZ1,
OAZ2, OAZ3, OBI1, OBP2A, OBSCN, OBSCN-AS1, OBSL1, OCA2, OCEL1, OCIAD1, OCIAD2, OCLN, OCRL, OCSTAMP, ODAD1, ODAD3, ODC1, ODF1, ODF2, ODF2L, ODR4, OFCC1, OFD1, OGA, OGDH,
OGDHL, OGFOD1, OGFOD2, OGFOD3, OGFR, OGFRL1, OGG1, OGN, OGT, OIP5, OIT3, OLA1, OLFM1, OLFM2, OLFM3, OLFM4, OLFML1, OLFML2A, OLFML2B, OLFML3, OLIG3, OLR1, OMA1, OOEP, OOSP1,
OPA1, OPA3, OPALIN, OPCML, OPHN1, OPN3, OPN4, OPRD1, OPRK1, OPTC, OPTN, OR10AD1, OR10D3, OR10J3, OR10K1, OR10K2, OR10Q1, OR10R2, OR10S1, OR10V1, OR10X1, OR10Z1, OR11H4, OR13C3, OR13D1,
OR1M1, OR1S1, OR1S2, OR2AE1, OR2B11, OR2C3, OR2D3, OR2K2, OR2M4, OR2T10, OR2T11, OR2W3, OR2Z1, OR4B1, OR4C15, OR4C16, OR4C3, OR4K1, OR4K15, OR4M1, OR4M2, OR4P4, OR4X2, OR51B5, OR51D1,
OR51E1, OR51G1, OR51J1, OR51M1, OR51Q1, OR51T1, OR52D1, OR52E2, OR52I2, OR56B1, OR5A2, OR5L1, OR5L2, OR5T1, OR5T2, OR5T3, OR5V1, OR6B1, OR6C6, OR6K3, OR6N2, OR6P1, OR6T1, OR7A5, OR7C2,
OR8D1, OR8K1, OR8S1, OR8U3, OR9K2, ORAI1, ORAI2, ORAI3, ORC1, ORC2, ORC3, ORC4, ORC5, ORC6, ORM1, ORM2, ORMDL1, ORMDL2, ORMDL3, OS9, OSBP, OSBP2, OSBPL11, OSBPL1A, OSBPL2,
OSBPL5, OSBPL7, OSBPL8, OSBPL9, OSCP1, OSER1, OSGEP, OSGEPL1, OSGIN1, OSGIN2, OSM, OSMR, OSR1, OSR2, OSTC, OSTF1, OSTM1, OSTN, OTC, OTOF, OTOL1, OTOP1, OTOP2, OTOP3, OTOR,
OTP, OTUB1, OTUB2, OTUD1, OTUD3, OTUD4, OTUD5, OTUD6A, OTUD6B, OTUD7A, OTUD7B, OTULIN, OTULINL, OTX2, OVCH1, OXA1L, OXCT1, OXCT2, OXER1, OXLD1, OXNAD1, OXR1, OXSM, OXSR1, OXTR,
P2RX1, P2RX2, P2RX3, P2RX4, P2RX6, P2RX7, P2RY1, P2RY10, P2RY11, P2RY12, P2RY13, P2RY14, P2RY6, P3H1, P3H2, P3H4, P4HA1, P4HA2, P4HA3, P4HB, P4HTM, PA2G4, PAAF1, PABIR1, PABIR2,
PABIR3, PABPC1, PABPC1L, PABPC1L2A, PABPC1L2B, PABPC3, PABPC4, PABPC5, PABPN1, PABPN1L, PACC1, PACRGL, PACS1, PACS2, PACSIN1, PACSIN2, PACSIN3, PADI1, PADI2, PADI3, PADI4, PAEP, PAF1, PAFAH1B1, PAFAH1B2,
PAFAH1B3, PAFAH2, PAG1, PAGE2, PAGE2B, PAGE3, PAGE4, PAGE5, PAGR1, PAH, PAICS, PAIP1, PAIP2, PAK1, PAK1IP1, PAK2, PAK3, PAK4, PAK5, PAK6, PALB2, PALD1, PALLD, PALM, PALM2AKAP2,
PALMD, PALS1, PALS2, PAM, PAN3, PANK1, PANK2, PANK3, PANK4, PANX1, PAOX, PAPLN, PAPOLA, PAPOLB, PAPOLG, PAPSS1, PAPSS2, PAQR6, PAQR7, PAQR9, PARD3, PARD3B, PARD6A, PARD6B, PARG,
PARK7, PARL, PARM1, PARN, PARP1, PARP10, PARP11, PARP12, PARP14, PARP16, PARP2, PARP4, PARP6, PARP8, PARP9, PARPBP, PARS2, PARVA, PARVB, PARVG, PASD1, PASK, PATJ, PATL1, PATZ1,
PAWR, PAX2, PAX3, PAX4, PAX6, PAXBP1, PAXIP1, PAXX, PBDC1, PBK, PBLD, PBRM1, PBX1, PBX2, PBX3, PBX4, PBXIP1, PC, PCARE, PCBD1, PCBD2, PCBP1, PCBP2, PCBP3, PCBP4,
PCCA, PCCB, PCDH1, PCDH11X, PCDH11Y, PCDH12, PCDH17, PCDH18, PCDH7, PCDH8, PCDHAC2, PCDHB1, PCDHB10, PCDHB11, PCDHB12, PCDHB14, PCDHB15, PCDHB16, PCDHB3, PCDHB4, PCDHB5, PCDHB6, PCDHB7, PCDHB8, PCDHGC4,
PCED1A, PCED1B, PCF11, PCGF1, PCGF3, PCIF1, PCK1, PCK2, PCLO, PCM1, PCMT1, PCMTD1, PCMTD2, PCNA, PCNP, PCNT, PCNX3, PCNX4, PCOLCE, PCOLCE2, PCOTH, PCP4, PCSK1, PCSK1N, PCSK2
